Organism: Homo sapiens
Source: miEAA, GO Annotations indirect mature

microRNAs (60):
hsa-let-7e-5p hsa-miR-1268a hsa-miR-1268b hsa-miR-1277-5p hsa-miR-128-3p hsa-miR-1299 hsa-miR-1306-5p hsa-miR-1537-5p hsa-miR-190a-3p hsa-miR-191-5p hsa-miR-193b-3p hsa-miR-1972 hsa-miR-216a-3p hsa-miR-24-3p hsa-miR-296-3p hsa-miR-3127-3p hsa-miR-323a-5p hsa-miR-331-3p hsa-miR-335-5p hsa-miR-3664-3p hsa-miR-3681-3p hsa-miR-375-3p hsa-miR-378a-3p hsa-miR-378b hsa-miR-378c
hsa-miR-378d hsa-miR-378e hsa-miR-378f hsa-miR-378h hsa-miR-378i hsa-miR-410-3p hsa-miR-422a hsa-miR-4267 hsa-miR-4268 hsa-miR-4433a-3p hsa-miR-4528 hsa-miR-4638-3p hsa-miR-4643 hsa-miR-466 hsa-miR-4687-3p hsa-miR-4690-5p hsa-miR-4695-5p hsa-miR-4768-3p hsa-miR-4782-5p hsa-miR-4789-3p hsa-miR-4789-5p hsa-miR-484 hsa-miR-5011-5p hsa-miR-516b-5p hsa-miR-548c-3p
hsa-miR-5706 hsa-miR-665 hsa-miR-6736-3p hsa-miR-6756-3p hsa-miR-7974 hsa-miR-7977 hsa-miR-876-3p hsa-miR-889-5p hsa-miR-92a-3p hsa-miR-941

microRNA set: heparan sulfate N-deacetylase activity (GO:0102140)
